Compound: NITAZOXANIDE
Species: Homo sapiens
Database: DGIdb

Targets (12):
- NPC1 (NPC intracellular cholesterol transporter 1): DTC
- NFE2L2 (NFE2 like bZIP transcription factor 2): DTC
- PKM (pyruvate kinase M1/2): DTC
- TP53 (tumor protein p53): DTC
- SMN2 (survival of motor neuron 2, centromeric): DTC
- AHR (aryl hydrocarbon receptor): DTC
- CYP3A4 (cytochrome P450 family 3 subfamily A member 4): DTC
- NPSR1 (neuropeptide S receptor 1): DTC
- AR (androgen receptor): DTC
- MAPT (microtubule associated protein tau): DTC
- VDR (vitamin D receptor): DTC
- SMN1 (survival of motor neuron 1, telomeric): DTC
